Relations of Homo sapiens RBCK1 in MSigDB transcription factor motif sets, through Pathway Commons

RBCK1 has its expression controlled by ELK1; IRF1; IRF7; IRF8; STAT1; STAT2.